Relations of Homo sapiens TOP3B in curated interaction databases, through Pathway Commons (part 2 of 2)

TOP3B interacts with MICOS13 (BioGRID) [PMID 34709727]; MID2 (IntAct/BioGRID) [PMID 25416956, 31515488, 32296183]; MKRN2 (BioGRID) [PMID 29395067]; MLLT1 (BioGRID) [PMID 35748872]; MLLT10 (BioGRID) [PMID 35748872]; MLLT6 (BioGRID) [PMID 35748872]; MLXIP (BioGRID) [PMID 35748872]; MMP14 (BioGRID) [PMID 35748872]; MMP17 (BioGRID) [PMID 35748872]; MMS19 (BioGRID) [PMID 22678362, 29395067, 34709727]; MOCS2 (BioGRID) [PMID 33961781]; MOGS (BioGRID) [PMID 34709727]; MON2 (BioGRID) [PMID 35748872]; MORN1 (BioGRID) [PMID 35748872]; MOV10 (BioGRID) [PMID 29395067]; MPP3 (BioGRID) [PMID 35748872]; MPRIP (BioGRID) [PMID 35748872]; MROH1 (BioGRID) [PMID 35748872]; MROH6 (BioGRID) [PMID 35748872]; MRPL11 (BioGRID) [PMID 34709727]; MRPL21 (BioGRID) [PMID 35748872]; MRPL46 (BioGRID) [PMID 35748872]; MRPL55 (BioGRID) [PMID 35748872]; MRPS12 (BioGRID) [PMID 34709727, 35748872]; MRPS7 (BioGRID) [PMID 34709727].
TOP3B interacts with MSH3 (BioGRID) [PMID 34709727]; MSRB1 (BioGRID) [PMID 35748872]; MST1R (BioGRID) [PMID 35748872]; MSX2 (BioGRID) [PMID 35748872]; MTA2 (BioGRID) [PMID 35748872]; MTG2 (BioGRID) [PMID 35748872]; MTHFD1L (BioGRID) [PMID 35748872]; MTHFR (BioGRID) [PMID 35748872]; MTMR14 (BioGRID) [PMID 35748872]; MTMR3 (BioGRID) [PMID 35748872]; MTMR8 (BioGRID) [PMID 35748872]; MTOR (BioGRID) [PMID 35748872]; MUS81 (BioGRID) [PMID 35748872]; MVB12B (BioGRID) [PMID 35748872]; MXD4 (BioGRID) [PMID 35748872]; MXRA7 (BioGRID) [PMID 35748872]; MYBL2 (BioGRID) [PMID 35748872]; MYCBP2 (BioGRID) [PMID 35748872]; MYCL (BioGRID) [PMID 35748872]; MYCN (BioGRID) [PMID 35013218]; MYH10 (BioGRID) [PMID 34709727]; MYO10 (BioGRID) [PMID 35748872]; MYO1B (BioGRID) [PMID 34709727]; MYO1C (BioGRID) [PMID 34709727]; MYO1D (BioGRID) [PMID 34709727].
TOP3B interacts with MYO1E (BioGRID) [PMID 35748872]; MYO6 (BioGRID) [PMID 34709727]; MYO7A (BioGRID) [PMID 35748872]; MYO9B (BioGRID) [PMID 35748872]; MYOF (BioGRID) [PMID 35748872]; MYOM3 (BioGRID) [PMID 35748872]; MYORG (BioGRID) [PMID 35748872]; MYRF (BioGRID) [PMID 35748872]; NACA2 (BioGRID) [PMID 35748872]; NADK (BioGRID) [PMID 35748872]; NADSYN1 (BioGRID) [PMID 35748872]; NAGLU (BioGRID) [PMID 35748872]; NAMPT (BioGRID) [PMID 34709727]; NAPRT (BioGRID) [PMID 35748872]; NAV1 (BioGRID) [PMID 35748872]; NAV2 (BioGRID) [PMID 35748872]; NBEAL2 (BioGRID) [PMID 35748872]; NBL1 (BioGRID) [PMID 35748872]; NBPF1 (BioGRID) [PMID 35748872]; NCAPD2 (BioGRID) [PMID 35748872]; NCK2 (BioGRID) [PMID 34709727, 35748872]; NCLN (BioGRID) [PMID 35748872]; NCOA6 (BioGRID) [PMID 35748872]; NCOR1 (BioGRID) [PMID 35748872]; NCOR2 (BioGRID) [PMID 35748872].
TOP3B interacts with NDC80 (BioGRID) [PMID 33961781]; NDOR1 (BioGRID) [PMID 35748872]; NDST1 (BioGRID) [PMID 35748872]; NDUFA1 (BioGRID) [PMID 35748872]; NDUFA4 (BioGRID) [PMID 34709727]; NEDD1 (BioGRID) [PMID 34709727]; NEK8 (BioGRID) [PMID 35748872]; NF2 (BioGRID) [PMID 35748872]; NFATC1 (BioGRID) [PMID 35748872]; NFKB2 (BioGRID) [PMID 35748872]; NFX1 (BioGRID) [PMID 35748872]; NHSL1 (BioGRID) [PMID 35748872]; NHSL3 (BioGRID) [PMID 35748872]; NICN1 (BioGRID) [PMID 35748872]; NINL (BioGRID) [PMID 35748872]; NIPSNAP1 (BioGRID) [PMID 34709727]; NISCH (BioGRID) [PMID 35748872]; NLE1 (BioGRID) [PMID 35748872]; NLGN2 (BioGRID) [PMID 35748872]; NLRC5 (BioGRID) [PMID 35748872]; NLRX1 (BioGRID) [PMID 35748872]; NMT1 (BioGRID) [PMID 34709727]; NOB1 (BioGRID) [PMID 35748872]; NOC2L (BioGRID) [PMID 34709727]; NOD2 (BioGRID) [PMID 35748872].
TOP3B interacts with NOP2 (IntAct/BioGRID) [PMID 24981860]; NOTCH1 (BioGRID) [PMID 35748872]; NOTCH2 (BioGRID) [PMID 35748872]; NPC1 (BioGRID) [PMID 35748872]; NPHP4 (BioGRID) [PMID 35748872]; NPRL3 (BioGRID) [PMID 35748872]; NR2F2 (BioGRID) [PMID 35748872]; NR2F6 (BioGRID) [PMID 35748872]; NRF1 (BioGRID) [PMID 35748872]; NSD1 (BioGRID) [PMID 35748872]; NSD2 (BioGRID) [PMID 35748872]; NSD3 (BioGRID) [PMID 35748872]; NTPCR (BioGRID) [PMID 34709727]; NTSR1 (BioGRID) [PMID 35748872]; NUAK1 (BioGRID) [PMID 35748872]; NUBPL (BioGRID) [PMID 35748872]; NUDT19 (BioGRID) [PMID 34709727]; NUDT21 (IntAct/BioGRID) [PMID 26496610]; NUFIP2 (BioGRID) [PMID 29395067]; NUP188 (BioGRID) [PMID 35748872]; NUP214 (BioGRID) [PMID 35748872]; NUP85 (BioGRID) [PMID 35748872]; NUTM1 (BioGRID) [PMID 35748872]; OBSCN (BioGRID) [PMID 35748872]; OFD1 (BioGRID) [PMID 35748872].
TOP3B interacts with OGA (BioGRID) [PMID 34709727]; OGDHL (BioGRID) [PMID 35748872]; ORAI1 (BioGRID) [PMID 35748872]; ORC1 (BioGRID) [PMID 35748872]; OSBPL5 (BioGRID) [PMID 35748872]; OTUD4 (BioGRID) [PMID 29395067]; OVOL1 (BioGRID) [PMID 35748872]; P4HA1 (BioGRID) [PMID 34709727]; PABPC1 (BioGRID) [PMID 29395067]; PABPN1 (BioGRID) [PMID 34709727]; PAIP1 (BioGRID) [PMID 29395067]; PAIP2 (BioGRID) [PMID 29395067]; PALD1 (BioGRID) [PMID 35748872]; PALM (BioGRID) [PMID 35748872]; PANX1 (BioGRID) [PMID 35748872]; PAPLN (BioGRID) [PMID 35748872]; PARVB (BioGRID) [PMID 35748872]; PATL1 (BioGRID) [PMID 29395067]; PAX2 (BioGRID) [PMID 35748872]; PAXIP1 (BioGRID) [PMID 35748872]; PC (BioGRID) [PMID 35748872]; PCNT (BioGRID) [PMID 35748872]; PCNX1 (BioGRID) [PMID 35748872]; PCNX2 (BioGRID) [PMID 35748872]; PCNX3 (BioGRID) [PMID 35748872].
TOP3B interacts with PCNX4 (BioGRID) [PMID 35748872]; PCSK5 (BioGRID) [PMID 35748872]; PCYT2 (BioGRID) [PMID 35748872]; PDCD11 (BioGRID) [PMID 35748872]; PDCD6IP (BioGRID) [PMID 34709727]; PDE2A (BioGRID) [PMID 35748872]; PDE4A (BioGRID) [PMID 35748872]; PDHA1 (BioGRID) [PMID 34709727]; PDIA5 (BioGRID) [PMID 35748872]; PDZD8 (BioGRID) [PMID 35748872]; PELP1 (BioGRID) [PMID 34709727]; PER1 (BioGRID) [PMID 35748872]; PER2 (BioGRID) [PMID 35748872]; PEX6 (BioGRID) [PMID 35748872]; PFAS (BioGRID) [PMID 35748872]; PFKL (BioGRID) [PMID 34709727]; PFKP (BioGRID) [PMID 34709727]; PGAP3 (BioGRID) [PMID 35748872]; PGRMC1 (BioGRID) [PMID 34709727]; PHB1 (BioGRID) [PMID 34709727]; PHC2 (BioGRID) [PMID 35748872]; PHF12 (BioGRID) [PMID 35748872]; PHGDH (BioGRID) [PMID 34709727]; PHLDB1 (BioGRID) [PMID 35748872]; PHLDB3 (BioGRID) [PMID 35748872].
TOP3B interacts with PI4KA (BioGRID) [PMID 35748872]; PIAS4 (BioGRID) [PMID 35748872]; PICK1 (BioGRID) [PMID 35748872]; PIEZO1 (BioGRID) [PMID 35748872]; PIGG (BioGRID) [PMID 35748872]; PIGW (BioGRID) [PMID 35748872]; PIK3C2B (BioGRID) [PMID 35748872]; PIK3CD (BioGRID) [PMID 35748872]; PIKFYVE (BioGRID) [PMID 35748872]; PIM3 (BioGRID) [PMID 35748872]; PIP5K1C (BioGRID) [PMID 35748872]; PITPNM2 (BioGRID) [PMID 35748872]; PITX1 (BioGRID) [PMID 35748872]; PKD1 (BioGRID) [PMID 35748872]; PKMYT1 (BioGRID) [PMID 35748872]; PKN1 (BioGRID) [PMID 35748872]; PKN3 (BioGRID) [PMID 35748872]; PKP2 (BioGRID) [PMID 34709727]; PLA2G4B (BioGRID) [PMID 35748872]; PLA2G6 (BioGRID) [PMID 35748872]; PLCD3 (BioGRID) [PMID 35748872]; PLCG1 (BioGRID) [PMID 35748872]; PLEC (BioGRID) [PMID 35748872]; PLEKHA4 (BioGRID) [PMID 31091453]; PLEKHG1 (BioGRID) [PMID 35748872].
TOP3B interacts with PLEKHG5 (BioGRID) [PMID 35748872]; PLEKHH3 (BioGRID) [PMID 35748872]; PLEKHM1 (BioGRID) [PMID 35748872]; PLEKHM2 (BioGRID) [PMID 35748872]; PLEKHO2 (BioGRID) [PMID 35748872]; PLK3 (BioGRID) [PMID 35748872]; PLOD3 (BioGRID) [PMID 35748872]; PLXNA1 (BioGRID) [PMID 35748872]; PLXNA3 (BioGRID) [PMID 35748872]; PLXNB2 (BioGRID) [PMID 35748872]; PLXND1 (BioGRID) [PMID 35748872]; PNMA2 (IntAct/BioGRID) [PMID 25416956]; PNPLA2 (BioGRID) [PMID 35748872]; PNPLA6 (BioGRID) [PMID 35748872]; POC1A (IntAct/BioGRID) [PMID 26638075]; POFUT1 (BioGRID) [PMID 35748872]; POLDIP3 (IntAct/BioGRID) [PMID 24981860, 34709727]; POLE (BioGRID) [PMID 35748872]; POLG (BioGRID) [PMID 35748872]; POLL (BioGRID) [PMID 35748872]; POLR2A (BioGRID) [PMID 35748872]; POLRMT (BioGRID) [PMID 35748872]; POM121C (BioGRID) [PMID 35748872]; POMGNT1 (BioGRID) [PMID 35748872]; POMGNT2 (BioGRID) [PMID 35748872].
TOP3B interacts with PPA2 (BioGRID) [PMID 35748872]; PPARA (BioGRID) [PMID 35748872]; PPP1R15B (BioGRID) [PMID 35748872]; PPP1R16A (BioGRID) [PMID 35748872]; PPP1R26 (BioGRID) [PMID 35748872]; PPP1R3B (BioGRID) [PMID 35748872]; PPP1R9A (BioGRID) [PMID 34709727]; PPP1R9B (BioGRID) [PMID 34709727]; PPP2CB (BioGRID) [PMID 35748872]; PPP2R3C (BioGRID) [PMID 35748872]; PPP6R1 (BioGRID) [PMID 35748872]; PPRC1 (BioGRID) [PMID 35748872]; PRAG1 (BioGRID) [PMID 35748872]; PRDM16 (BioGRID) [PMID 35748872]; PREX1 (BioGRID) [PMID 35748872]; PRH1 (BioGRID) [PMID 35748872]; PRH2 (BioGRID) [PMID 35748872]; PRKACA (BioGRID) [PMID 33957083]; PRKD2 (BioGRID) [PMID 35748872]; PRKDC (BioGRID) [PMID 34709727, 35748872]; PRKN (BioGRID) [PMID 35509820]; PRKRIP1 (BioGRID) [PMID 35748872]; PRMT5 (BioGRID) [PMID 33961781]; PROM2 (BioGRID) [PMID 35748872]; PRR12 (BioGRID) [PMID 35748872].
TOP3B interacts with PRRC2A (BioGRID) [PMID 29395067]; PRRC2B (BioGRID) [PMID 29395067, 35748872]; PRRT4 (BioGRID) [PMID 35748872]; PSENEN (BioGRID) [PMID 33961781]; PSIP1 (IntAct/BioGRID) [PMID 24981860]; PSMB10 (BioGRID) [PMID 35748872]; PSME4 (BioGRID) [PMID 35748872]; PTCH1 (BioGRID) [PMID 35748872]; PTGES3L-AARSD1 (IntAct) [PMID 25036637]; PTPRF (BioGRID) [PMID 35748872]; PTPRS (BioGRID) [PMID 35748872]; PUF60 (BioGRID) [PMID 35748872]; PUM1 (BioGRID) [PMID 29395067, 35748872]; PWWP2B (BioGRID) [PMID 35748872]; PXN (BioGRID) [PMID 35748872]; PYGB (BioGRID) [PMID 35748872]; PYM1 (BioGRID) [PMID 34709727]; QARS1 (BioGRID) [PMID 34709727]; R3HDM2 (BioGRID) [PMID 29395067]; RAB11FIP3 (BioGRID) [PMID 35748872]; RAB43 (BioGRID) [PMID 35748872]; RABL6 (BioGRID) [PMID 35748872]; RACGAP1 (BioGRID) [PMID 34709727]; RAD51 (BioGRID) [PMID 35748872]; RAD9A (BioGRID) [PMID 35748872].
TOP3B interacts with RADIL (BioGRID) [PMID 35748872]; RAI1 (BioGRID) [PMID 35748872]; RALGAPA2 (BioGRID) [PMID 35748872]; RALGPS1 (BioGRID) [PMID 35748872]; RANBP10 (BioGRID) [PMID 35748872]; RAP1GAP2 (BioGRID) [PMID 35748872]; RAP2B (BioGRID) [PMID 35748872]; RAPGEF1 (BioGRID) [PMID 35748872]; RAPGEF6 (BioGRID) [PMID 35748872]; RARG (BioGRID) [PMID 35748872]; RARS1 (BioGRID) [PMID 34709727]; RASA3 (BioGRID) [PMID 35748872]; RASAL1 (BioGRID) [PMID 35748872]; RASD2 (BioGRID) [PMID 35748872]; RASSF7 (BioGRID) [PMID 35748872]; RBM11 (BioGRID) [PMID 34709727]; RBM14 (BioGRID) [PMID 34709727]; RBM15 (BioGRID) [PMID 34709727]; RBM19 (BioGRID) [PMID 35748872]; RBM33 (BioGRID) [PMID 34709727]; RBM38 (BioGRID) [PMID 35748872]; RBM47 (BioGRID) [PMID 29395067]; RBM8A (BioGRID) [PMID 35271311]; RBMS1 (BioGRID) [PMID 29395067]; RBMX2 (IntAct/BioGRID) [PMID 24981860].
TOP3B interacts with RC3H2 (BioGRID) [PMID 29395067]; RCC1 (IntAct/BioGRID) [PMID 24981860]; RCN1 (BioGRID) [PMID 34709727]; RDH10 (BioGRID) [PMID 35748872]; RECQL5 (BioGRID/HPRD) [PMID 10710432]; RELB (BioGRID) [PMID 35748872]; REPIN1 (BioGRID) [PMID 35748872]; REPS1 (BioGRID) [PMID 35748872]; REV3L (BioGRID) [PMID 35748872]; REXO1 (BioGRID) [PMID 35748872]; RGL2 (BioGRID) [PMID 35748872]; RGMA (BioGRID) [PMID 35748872]; RGS16 (BioGRID) [PMID 35748872]; RHBDF1 (BioGRID) [PMID 35748872]; RHBDF2 (BioGRID) [PMID 35748872]; RHOA (BioGRID) [PMID 34709727]; RHOC (BioGRID) [PMID 34709727]; RHOF (BioGRID) [PMID 35748872]; RHOT2 (BioGRID) [PMID 35748872]; RHPN1 (BioGRID) [PMID 35748872]; RIC1 (BioGRID) [PMID 35748872]; RIC8A (BioGRID) [PMID 35748872]; RIN3 (BioGRID) [PMID 35748872]; RIOK1 (BioGRID) [PMID 33961781]; RIPOR1 (BioGRID) [PMID 35748872].
TOP3B interacts with RMDN1 (BioGRID) [PMID 33961781]; RMI1 (BioGRID) [PMID 33961781]; RNF223 (BioGRID) [PMID 35748872]; RNF40 (BioGRID) [PMID 35748872]; RNF43 (BioGRID) [PMID 35748872]; RNPEPL1 (BioGRID) [PMID 35748872]; RPA1 (IntAct/BioGRID) [PMID 26496610, 34709727]; RPA2 (BioGRID) [PMID 34709727]; RPA3 (BioGRID) [PMID 34709727]; RPAP1 (BioGRID) [PMID 35748872]; RPL10 (IntAct/BioGRID) [PMID 26496610]; RPL22 (IntAct/BioGRID) [PMID 24981860]; RPL27A (BioGRID) [PMID 33961781]; RPP25L (BioGRID) [PMID 34709727]; RPS10 (BioGRID) [PMID 29395067]; RPS16 (BioGRID) [PMID 35271311]; RPS20 (BioGRID) [PMID 34079125]; RPS6KA2 (BioGRID) [PMID 35748872]; RPSA (BioGRID) [PMID 35748872]; RPTOR (BioGRID) [PMID 35748872]; RRM2 (BioGRID) [PMID 34709727]; RRM2B (BioGRID) [PMID 34709727]; RRP12 (BioGRID) [PMID 35748872]; RRS1 (BioGRID) [PMID 35748872]; RTEL1 (BioGRID) [PMID 29395067].
TOP3B interacts with RTL6 (BioGRID) [PMID 35748872]; RTTN (BioGRID) [PMID 35748872]; RYR1 (BioGRID) [PMID 35748872]; SAC3D1 (BioGRID) [PMID 35748872]; SAFB (BioGRID) [PMID 34709727]; SAFB2 (BioGRID) [PMID 34709727]; SAMD4B (BioGRID) [PMID 29395067]; SAP18 (BioGRID) [PMID 34709727]; SAP30 (BioGRID) [PMID 35748872]; SARS2 (BioGRID) [PMID 35748872]; SBF1 (BioGRID) [PMID 35748872]; SBF2 (BioGRID) [PMID 35748872]; SBNO2 (BioGRID) [PMID 35748872]; SCAF1 (BioGRID) [PMID 35748872]; SCAP (BioGRID) [PMID 35748872]; SCARA3 (BioGRID) [PMID 35748872]; SCARB1 (BioGRID) [PMID 35748872]; SCN5A (BioGRID) [PMID 35748872]; SCN8A (BioGRID) [PMID 35748872]; SCO2 (BioGRID) [PMID 34709727]; SDF4 (BioGRID) [PMID 35748872]; SDHA (BioGRID) [PMID 34709727, 35748872]; SDSL (BioGRID) [PMID 35748872]; SEC16A (BioGRID) [PMID 34709727, 35748872]; SEC23A (BioGRID) [PMID 34709727].
TOP3B interacts with SEC23B (BioGRID) [PMID 34709727]; SEC24A (BioGRID) [PMID 34709727]; SEC24B (BioGRID) [PMID 34709727]; SECISBP2 (BioGRID) [PMID 29395067]; SEMA3F (BioGRID) [PMID 35748872]; SEMA4B (BioGRID) [PMID 35748872]; SEMA4F (BioGRID) [PMID 35748872]; SEMA6B (BioGRID) [PMID 35748872]; SEMA6C (BioGRID) [PMID 35748872]; SEMA7A (BioGRID) [PMID 35748872]; SENP2 (BioGRID) [PMID 35748872]; SEPHS2 (BioGRID) [PMID 35748872]; SETD1A (BioGRID) [PMID 35748872]; SETD1B (BioGRID) [PMID 35748872]; SETD5 (BioGRID) [PMID 35748872]; SFI1 (BioGRID) [PMID 35748872]; SGSM2 (BioGRID) [PMID 35748872]; SH2B2 (BioGRID) [PMID 35748872]; SH2B3 (BioGRID) [PMID 35748872]; SH3BP4 (BioGRID) [PMID 35748872]; SH3BP5L (BioGRID) [PMID 35748872]; SH3PXD2B (BioGRID) [PMID 35748872]; SH3RF1 (BioGRID) [PMID 35748872]; SH3TC1 (BioGRID) [PMID 35748872]; SHANK2 (BioGRID) [PMID 35748872].
TOP3B interacts with SHC1 (BioGRID) [PMID 35748872]; SHISA5 (BioGRID) [PMID 35748872]; SHROOM3 (BioGRID) [PMID 35748872]; SIAH2 (BioGRID) [PMID 35748872]; SIL1 (BioGRID) [PMID 35748872]; SIPA1L2 (BioGRID) [PMID 35748872]; SIPA1L3 (BioGRID) [PMID 35748872]; SIRT2 (BioGRID) [PMID 35748872]; SLC10A3 (BioGRID) [PMID 35748872]; SLC12A4 (BioGRID) [PMID 35748872]; SLC16A11 (IntAct) [PMID 28666119]; SLC16A5 (BioGRID) [PMID 35748872]; SLC1A5 (BioGRID) [PMID 35748872]; SLC25A11 (BioGRID) [PMID 34709727]; SLC25A13 (BioGRID) [PMID 34709727]; SLC25A22 (BioGRID) [PMID 35748872]; SLC25A39 (BioGRID) [PMID 35748872]; SLC29A2 (BioGRID) [PMID 35748872]; SLC2A1 (BioGRID) [PMID 35748872]; SLC2A4RG (BioGRID) [PMID 35748872]; SLC35A2 (BioGRID) [PMID 35748872]; SLC35B3 (BioGRID) [PMID 35748872]; SLC35E2A (BioGRID) [PMID 35748872]; SLC35E2B (BioGRID) [PMID 35748872]; SLC37A3 (BioGRID) [PMID 35748872].
TOP3B interacts with SLC38A10 (BioGRID) [PMID 35748872]; SLC45A1 (BioGRID) [PMID 35748872]; SLC45A3 (BioGRID) [PMID 35748872]; SLC52A2 (BioGRID) [PMID 35748872]; SLC52A3 (BioGRID) [PMID 35748872]; SLC6A8 (BioGRID) [PMID 35748872]; SLC7A1 (BioGRID) [PMID 35748872]; SLC7A5 (BioGRID) [PMID 34709727, 35748872]; SLC8B1 (BioGRID) [PMID 35748872]; SLCO4A1 (BioGRID) [PMID 35748872]; SMAD7 (BioGRID) [PMID 35748872]; SMAP2 (BioGRID) [PMID 29395067]; SMC1A (BioGRID) [PMID 34709727]; SMG5 (BioGRID) [PMID 35748872]; SMG6 (BioGRID) [PMID 29395067, 35748872]; SMG7 (BioGRID) [PMID 29395067]; SMURF2 (BioGRID) [PMID 35748872]; SNAPC4 (BioGRID) [PMID 35748872]; SND1 (BioGRID) [PMID 29395067, 34709727, 35748872]; SNRNP40 (IntAct/BioGRID) [PMID 24981860]; SNRPA (BioGRID) [PMID 34709727]; SNRPB (BioGRID/HPRD) [PMID 11549288]; SNX11 (BioGRID) [PMID 35748872]; SNX15 (BioGRID) [PMID 35748872]; SNX30 (BioGRID) [PMID 35748872].
TOP3B interacts with SNX8 (BioGRID) [PMID 35748872]; SOCS3 (BioGRID) [PMID 35748872]; SORBS3 (BioGRID) [PMID 35748872]; SOWAHB (BioGRID) [PMID 35748872]; SOX4 (BioGRID) [PMID 35748872]; SPATA13 (BioGRID) [PMID 35748872]; SPATA20 (BioGRID) [PMID 35748872]; SPEG (BioGRID) [PMID 35748872]; SPEN (BioGRID) [PMID 35748872]; SPG7 (BioGRID) [PMID 35748872]; SPHK1 (BioGRID) [PMID 35748872]; SPHK2 (BioGRID) [PMID 35748872]; SPIRE1 (BioGRID) [PMID 35748872]; SPIRE2 (BioGRID) [PMID 35748872]; SPOUT1 (BioGRID) [PMID 35748872]; SPPL2B (BioGRID) [PMID 35748872]; SPRED2 (IntAct/BioGRID) [PMID 25416956, 29892012, 35748872]; SPRY2 (BioGRID) [PMID 35748872]; SPTAN1 (BioGRID) [PMID 34709727]; SPTB (BioGRID) [PMID 34709727]; SPTBN2 (BioGRID) [PMID 34709727]; SRCAP (BioGRID) [PMID 35748872]; SREBF1 (BioGRID) [PMID 35748872]; SRGAP2 (BioGRID) [PMID 35748872]; SRP14 (BioGRID) [PMID 35271311].
TOP3B interacts with SRP72 (BioGRID) [PMID 35271311]; SRP9 (BioGRID) [PMID 34709727]; SRSF9 (BioGRID) [PMID 34709727]; SRXN1 (BioGRID) [PMID 35748872]; SSBP1 (BioGRID) [PMID 34709727]; SSBP4 (BioGRID) [PMID 35748872]; SSH1 (BioGRID) [PMID 35748872]; SSRP1 (BioGRID) [PMID 34709727]; SSU72 (BioGRID) [PMID 35748872]; SSX2IP (IntAct/BioGRID) [PMID 25416956, 31515488]; ST14 (BioGRID) [PMID 35748872]; ST3GAL1 (BioGRID) [PMID 35748872]; STAU1 (BioGRID) [PMID 29395067, 36232890]; STEAP3 (BioGRID) [PMID 35748872]; STK10 (BioGRID) [PMID 35748872]; STK11IP (BioGRID) [PMID 35748872]; STK32C (BioGRID) [PMID 35748872]; STK36 (BioGRID) [PMID 35748872]; STK40 (BioGRID) [PMID 35748872]; STRAP (BioGRID) [PMID 29395067]; STRN4 (BioGRID) [PMID 35748872]; STX4 (BioGRID) [PMID 35748872]; SUB1 (IntAct/BioGRID) [PMID 24981860]; SUFU (BioGRID) [PMID 35748872]; SUGP2 (BioGRID) [PMID 35748872].
TOP3B interacts with SUMF1 (BioGRID) [PMID 35748872]; SUPT16H (BioGRID) [PMID 34709727]; SURF6 (BioGRID) [PMID 35748872]; SVIL (BioGRID) [PMID 34709727]; SYMPK (BioGRID) [PMID 35748872]; SYNCRIP (BioGRID) [PMID 29395067]; SYNE3 (BioGRID) [PMID 35748872]; SYNE4 (BioGRID) [PMID 35748872]; SYNJ1 (BioGRID) [PMID 35748872]; SYNRG (BioGRID) [PMID 35748872]; SYVN1 (BioGRID) [PMID 35748872]; SZT2 (BioGRID) [PMID 35748872]; TAF15 (IntAct/BioGRID) [PMID 24981860]; TAGLN (BioGRID) [PMID 35748872]; TANC1 (BioGRID) [PMID 35748872]; TANC2 (BioGRID) [PMID 35748872]; TAOK2 (BioGRID) [PMID 35748872]; TASP1 (BioGRID) [PMID 35748872]; TBC1D16 (BioGRID) [PMID 35748872]; TBC1D17 (BioGRID) [PMID 35748872]; TBC1D24 (BioGRID) [PMID 35748872]; TBC1D25 (BioGRID) [PMID 35748872]; TBC1D9 (BioGRID) [PMID 35748872]; TBC1D9B (BioGRID) [PMID 35748872]; TBCD (BioGRID) [PMID 35748872].
TOP3B interacts with TBKBP1 (BioGRID) [PMID 35748872]; TDRD3 (IntAct/BioGRID) [PMID 24981860, 26344197, 28101374, 28176834, 29395067, 33961781 and 2 more]; TDRKH (BioGRID) [PMID 33961781]; TEAD2 (BioGRID) [PMID 35748872]; TEP1 (BioGRID) [PMID 35748872]; TESK1 (BioGRID) [PMID 35748872]; TEX19 (BioGRID) [PMID 35748872]; TFAM (BioGRID) [PMID 34709727]; TFCP2 (BioGRID) [PMID 34709727]; TFE3 (BioGRID) [PMID 35748872]; TFEB (BioGRID) [PMID 35748872]; THADA (BioGRID) [PMID 35748872]; THAP11 (BioGRID) [PMID 35748872]; THAP8 (BioGRID) [PMID 35748872]; THOC1 (IntAct/BioGRID) [PMID 26496610]; THOC2 (IntAct/BioGRID) [PMID 26496610, 34709727]; TIA1 (BioGRID) [PMID 29395067]; TIAM2 (BioGRID) [PMID 35748872]; TIGD3 (BioGRID) [PMID 35748872]; TIMM22 (BioGRID) [PMID 35748872]; TIMM23B (BioGRID) [PMID 35748872]; TINAGL1 (BioGRID) [PMID 35748872]; TJP3 (BioGRID) [PMID 35748872]; TKFC (BioGRID) [PMID 35748872]; TLK1 (BioGRID) [PMID 35748872].
TOP3B interacts with TLN1 (BioGRID) [PMID 35748872]; TLN2 (BioGRID) [PMID 35748872]; TLNRD1 (BioGRID) [PMID 35748872]; TMC6 (BioGRID) [PMID 35748872]; TMCC2 (BioGRID) [PMID 35748872]; TMCO6 (BioGRID) [PMID 35748872]; TMEM120B (BioGRID) [PMID 35748872]; TMEM127 (BioGRID) [PMID 35748872]; TMEM129 (BioGRID) [PMID 35748872]; TMEM132A (BioGRID) [PMID 35748872]; TMEM158 (BioGRID) [PMID 35748872]; TMEM187 (BioGRID) [PMID 35748872]; TMEM203 (BioGRID) [PMID 35748872]; TMEM216 (BioGRID) [PMID 35748872]; TMEM259 (BioGRID) [PMID 35748872]; TMEM268 (BioGRID) [PMID 35748872]; TMEM8B (BioGRID) [PMID 35748872]; TMEM94 (BioGRID) [PMID 35748872]; TNFAIP2 (BioGRID) [PMID 35748872]; TNFAIP3 (BioGRID) [PMID 35748872]; TNFRSF21 (BioGRID) [PMID 35748872]; TNK2 (BioGRID) [PMID 35748872]; TNKS1BP1 (BioGRID) [PMID 35748872]; TNPO3 (BioGRID) [PMID 35748872]; TNRC18 (BioGRID) [PMID 35748872].
TOP3B interacts with TNRC6B (BioGRID) [PMID 29395067, 34709727]; TNRC6C (BioGRID) [PMID 35748872]; TOMM22 (BioGRID) [PMID 34709727]; TOP3A (BioGRID) [PMID 35748872]; TOR4A (BioGRID) [PMID 35748872]; TP53 (BioGRID) [PMID 32807901, 34709727]; TP53BP1 (BioGRID) [PMID 34709727]; TP53I13 (BioGRID) [PMID 35748872]; TPCN1 (BioGRID) [PMID 35748872]; TPM1 (BioGRID) [PMID 34709727]; TPM4 (BioGRID) [PMID 34709727]; TPRA1 (BioGRID) [PMID 35748872]; TPST2 (BioGRID) [PMID 35748872]; TRAF4 (BioGRID) [PMID 35748872]; TRAF7 (BioGRID) [PMID 35748872]; TRAK1 (BioGRID) [PMID 35748872]; TRAPPC12 (BioGRID) [PMID 35748872]; TRAPPC9 (BioGRID) [PMID 35748872]; TRIB1 (BioGRID) [PMID 35748872]; TRIB3 (BioGRID) [PMID 35748872]; TRIM25 (BioGRID) [PMID 29395067]; TRIM28 (BioGRID) [PMID 35748872]; TRIM41 (IntAct/BioGRID) [PMID 25416956, 31515488]; TRIM56 (BioGRID) [PMID 29395067]; TRIM7 (BioGRID) [PMID 35748872].
TOP3B interacts with TRIO (BioGRID) [PMID 35748872]; TRMT1 (BioGRID) [PMID 35748872]; TRMT11 (BioGRID) [PMID 35748872]; TRNP1 (BioGRID) [PMID 35748872]; TRPM4 (BioGRID) [PMID 35748872]; TRRAP (BioGRID) [PMID 35748872]; TSC2 (BioGRID) [PMID 35748872]; TSNARE1 (BioGRID) [PMID 35748872]; TSNAX (IntAct/BioGRID) [PMID 26496610]; TSR3 (BioGRID) [PMID 33961781]; TTC3 (BioGRID) [PMID 35748872]; TTC38 (BioGRID) [PMID 35748872]; TTC5 (BioGRID) [PMID 35748872]; TTLL4 (BioGRID) [PMID 35748872]; TTYH3 (BioGRID) [PMID 35748872]; TUBG1 (BioGRID) [PMID 35748872]; TUFM (BioGRID) [PMID 34709727]; TULP4 (BioGRID) [PMID 35748872]; TWNK (BioGRID) [PMID 35748872]; TXLNG (BioGRID) [PMID 34709727]; TXNRD2 (BioGRID) [PMID 35748872]; TXNRD3 (BioGRID) [PMID 35748872]; TYK2 (BioGRID) [PMID 35748872]; U2AF1 (BioGRID) [PMID 34709727]; UBAP2 (BioGRID) [PMID 34709727].
TOP3B interacts with UBAP2L (BioGRID) [PMID 29395067, 34709727]; UBC (IntAct) [PMID 26496610]; UBE3B (BioGRID) [PMID 35748872]; UBE3C (BioGRID) [PMID 35748872]; UBE4B (BioGRID) [PMID 35748872]; UBL4A (BioGRID) [PMID 35748872]; UBN1 (BioGRID) [PMID 35748872]; UBR4 (BioGRID) [PMID 34709727, 35748872]; UCKL1 (BioGRID) [PMID 35748872]; ULK1 (BioGRID) [PMID 35748872]; ULK2 (BioGRID) [PMID 35748872]; ULK4 (BioGRID) [PMID 35748872]; UNC119 (BioGRID) [PMID 35748872]; UNC13B (BioGRID) [PMID 35748872]; UNC45A (BioGRID) [PMID 29395067]; UNK (BioGRID) [PMID 29395067, 34709727]; UNKL (BioGRID) [PMID 35748872]; UPF1 (BioGRID) [PMID 29395067]; UPF2 (BioGRID) [PMID 15231747]; URB1 (BioGRID) [PMID 35748872]; USP10 (BioGRID) [PMID 29395067, 34709727]; USP34 (BioGRID) [PMID 35748872]; USP40 (BioGRID) [PMID 35748872]; USP7 (BioGRID) [PMID 35748872]; UVRAG (BioGRID) [PMID 35748872].
TOP3B interacts with VAC14 (BioGRID) [PMID 35748872]; VAMP8 (BioGRID) [PMID 35748872]; VDAC1 (BioGRID) [PMID 34709727]; VDAC2 (BioGRID) [PMID 34709727]; VDAC3 (BioGRID) [PMID 34709727]; VEPH1 (BioGRID) [PMID 33961781]; VOPP1 (BioGRID) [PMID 35748872]; VPS39 (BioGRID) [PMID 35748872]; VWA5B2 (BioGRID) [PMID 35748872]; VWA8 (BioGRID) [PMID 35748872]; WASHC2A (BioGRID) [PMID 35748872]; WDFY3 (BioGRID) [PMID 35748872]; WDR1 (BioGRID) [PMID 34709727]; WDR24 (BioGRID) [PMID 35748872]; WDR36 (BioGRID) [PMID 34709727]; WDR59 (BioGRID) [PMID 35748872]; WDR70 (BioGRID) [PMID 35748872]; WDR90 (BioGRID) [PMID 35748872]; WIZ (BioGRID) [PMID 35748872]; WNK1 (BioGRID) [PMID 35748872]; WNK2 (BioGRID) [PMID 35748872]; WNT7B (BioGRID) [PMID 35748872]; WRAP53 (BioGRID) [PMID 35748872]; WRN (BioGRID) [PMID 34709727]; WWP1 (BioGRID) [PMID 35748872].
TOP3B interacts with XPO5 (BioGRID) [PMID 34709727]; XPO6 (BioGRID) [PMID 35748872]; XRCC5 (BioGRID) [PMID 34709727]; XRCC6 (BioGRID) [PMID 34709727]; XRN1 (BioGRID) [PMID 29395067]; XXYLT1 (BioGRID) [PMID 35748872]; YARS1 (BioGRID) [PMID 34709727]; YBX1 (BioGRID) [PMID 34329467]; YES1 (BioGRID) [PMID 34709727]; YTHDF1 (BioGRID) [PMID 29395067, 34709727]; YTHDF2 (BioGRID) [PMID 29395067, 34709727]; YTHDF3 (BioGRID) [PMID 29395067, 34709727]; ZBED3 (BioGRID) [PMID 35748872]; ZBED4 (BioGRID) [PMID 35748872]; ZBTB4 (BioGRID) [PMID 35748872]; ZBTB42 (BioGRID) [PMID 35748872]; ZC3H11A (BioGRID) [PMID 35748872]; ZC3H7A (BioGRID) [PMID 29395067, 30995489]; ZC3H7B (BioGRID) [PMID 35748872]; ZC3HAV1 (BioGRID) [PMID 29395067]; ZCCHC14 (BioGRID) [PMID 35748872]; ZDHHC5 (BioGRID) [PMID 35748872]; ZDHHC7 (BioGRID) [PMID 35748872]; ZDHHC8 (BioGRID) [PMID 35748872]; ZER1 (BioGRID) [PMID 35748872].
TOP3B interacts with ZFP36 (BioGRID) [PMID 29395067]; ZFP36L2 (BioGRID) [PMID 35748872]; ZFPM1 (BioGRID/HPRD) [PMID 15231747, 35748872]; ZFR (BioGRID) [PMID 34709727]; ZFYVE26 (BioGRID) [PMID 35748872]; ZGPAT (BioGRID) [PMID 35748872]; ZMIZ2 (BioGRID) [PMID 35748872]; ZNF236 (BioGRID) [PMID 35748872]; ZNF250 (IntAct/BioGRID) [PMID 32296183]; ZNF263 (BioGRID) [PMID 35748872]; ZNF276 (BioGRID) [PMID 35748872]; ZNF296 (BioGRID) [PMID 35748872]; ZNF316 (BioGRID) [PMID 35748872]; ZNF324B (BioGRID) [PMID 35748872]; ZNF335 (BioGRID) [PMID 35748872]; ZNF341 (BioGRID) [PMID 35748872]; ZNF384 (BioGRID) [PMID 35748872]; ZNF395 (BioGRID) [PMID 35748872]; ZNF398 (BioGRID) [PMID 35748872]; ZNF408 (BIND/IntAct/BioGRID/HPRD) [PMID 15231747, 35748872]; ZNF426 (BioGRID) [PMID 35748872]; ZNF48 (BioGRID) [PMID 35748872]; ZNF500 (BioGRID) [PMID 35748872]; ZNF503 (BioGRID) [PMID 35748872]; ZNF516 (BioGRID) [PMID 35748872].
TOP3B interacts with ZNF579 (BioGRID) [PMID 35748872]; ZNF585A (BioGRID) [PMID 35748872]; ZNF592 (BioGRID) [PMID 35748872]; ZNF598 (BioGRID) [PMID 29395067]; ZNF614 (BioGRID) [PMID 35748872]; ZNF628 (BioGRID) [PMID 35748872]; ZNF687 (BioGRID) [PMID 35748872]; ZNF827 (BioGRID) [PMID 35748872]; ZNF839 (BioGRID) [PMID 35748872]; ZNF865 (BioGRID) [PMID 35748872]; ZNRF1 (BioGRID) [PMID 35748872]; ZNRF3 (BioGRID) [PMID 35748872]; ZXDC (BioGRID) [PMID 35748872]; ZZEF1 (BioGRID) [PMID 29395067, 33961781, 35748872].
TOP3B is in a complex with TDRD3 (IntAct/CORUM) [PMID 14681455, 29471495].